Organism: Danio rerio
Source: Gene Ontology annotations
Aspect: molecular function
Evidence codes: IEA electronic annotation

Genes annotated directly (1):
- pdhx (pyruvate dehydrogenase complex component X): enables, IEA

GO term: dihydrolipoyllysine-residue acetyltransferase activity
Catalysis of the reaction: N(6)-[(R)-dihydrolipoyl]-L-lysyl-[protein] + acetyl-CoA = N(6)-[(R)-S(8)-acetyldihydrolipoyl]-L-lysyl-[protein] + CoA.
Identifier: GO:0004742
Synonyms: dihydrolipoamide S-acetyltransferase activity
Parent terms: is a S-acetyltransferase activity; is a catalytic activity, acting on a protein
